evident
Homo sapiens, Harmonizome dataset GeneRIF Biological Term Annotations

Set type: biological term
Association: gene-biological term associations from literature-supported statements describing functions of genes
Measurement: association by literature curation

Genes (185):
ACP1 ADH1B ADH1C ADIPOQ ADM AGER AGT AKT1 ANG ANGPT2 APOB APOE AR ARHGEF3 ARMS2 BDNF BMP1 BMP2 BMP4 BMP6 BMP7 C9orf72 CA9 CACNA1H CANT1
CAPN1 CAPN3 CASP14 CCL2 CCND1 CCR5 CD14 CD2 CD40LG CD44 CDA CDK18 CDK2 CDKN1B CDKN1C CDKN2A CDR2 CFTR CHRNA7 CLSTN1 CNR1 COL4A1 COL4A5 CRYAA CST3
CTSD CTSS CXCL8 CYP1A1 DAOA DCK DISC1 DTNBP1 DUX4L1 ENPP1 EPHX1 ERBB2 ESR1 ESR2 EXOSC3 EZH2 FCGR2A FGF2 FTO GABRA2 GATA3 GHSR GLRA1 HAMP HDGFL3
HGF HIF1A HJV HLA-A HLA-B HLA-DQA1 HLA-DQB1 HLA-DRB1 HTRA1 IFNG IFNL3 IGF1 IGF2 IGFBP3 IGFBP5 IL10 IL12B IL1A IL1B IL1RN IL6 IL7R INSL3 IVL KCNA3
KCNA5 KCNJ11 KCNV2 LEP LEPR LMNA LPA LRP6 LTB4R2 MAP2 MC1R MDM2 MIF MIR126 MKI67 MMP1 MMP2 MMP9 MTHFR MYBL2 NFE2L2 NFKB1 NOD2 NOS3 NOTCH1
NOTCH2 NOTCH4 NRAS NUCB2 NUMB OPRM1 PGR PNPLA3 PPARG PPARGC1A PSEN1 PSEN2 PSIP1 PTCH1 PTEN PTGS1 PTGS2 PTN PTX3 PYGM RASSF5 RBP4 RBPJ RET RETN
RGMA RGMB RHCE RHOA RNLS RNR2 RPGRIP1 SDC1 SKP1 SLC6A3 SNCA SOD1 SPINK1 SPP1 SRD5A1 SRD5A2 TBC1D4 THBS1 TIMP1 TLR2 TLR4 TMEM158 TMPRSS2 TNF TP53
TP53BP1 TRAF3 TRPV5 UGT1A7 UTS2 VCAM1 VDR VEGFA VHL XCL1
